Organism: Sus scrofa
Source: Gene Ontology annotations
Aspect: molecular function
Evidence codes: IEA electronic annotation

Genes annotated directly (1):
- GALE (UDP-galactose-4-epimerase): enables, IEA

GO term: UDP-N-acetylglucosamine 4-epimerase activity
Catalysis of the reaction: UDP-N-acetyl-D-glucosamine = UDP-N-acetyl-D-galactosamine.
Identifier: GO:0003974
Parent terms: is a racemase and epimerase activity, acting on carbohydrates and derivatives
